# Endometrial stromal stem cell, Endometrium stroma

Organism: Homo sapiens
Source: CellMarker 2.0
Tissue: Endometrium stroma
Condition: normal

Marker genes (4):
- CD34 (CD34 molecule): experiment (PMID 22952951)
- ITGB1 (integrin subunit beta 1): reported as CD29; experiment (PMID 22952951)
- PTPRC (protein tyrosine phosphatase receptor type C): reported as CD45; experiment (PMID 22952951)
- THY1 (Thy-1 cell surface antigen): reported as CD90; experiment (PMID 22952951)

Cell Ontology: CL:0000034
Papers: Human endometrial stromal stem cells differentiate into megakaryocytes with the ability to produce functional platelets. PloS one 2012 (PMID 22952951)
